Relations of Homo sapiens GTF2A2 in curated interaction databases, through Pathway Commons

GTF2A2 interacts with CCNH (IntAct) [PMID 33707221]; CDK7 (IntAct) [PMID 33707221]; CLEC16A (BioGRID) [PMID 36538041]; CRNN (BioGRID) [PMID 33961781]; CUEDC2 (BioGRID) [PMID 33961781]; ERCC2 (IntAct/DIP) [PMID 27193682, 33707221]; ERCC3 (IntAct/DIP) [PMID 27193682, 33707221]; GTF2A1 (BIND/IntAct/DIP/BioGRID/HPRD) [PMID 7724559, 7958900, 8626665, 10570139, 11340159, 12972251 and 10 more]; GTF2B (IntAct/DIP) [PMID 27193682, 33707221]; GTF2E1 (IntAct/DIP/HPRD) [PMID 11509574, 27193682, 33707221]; GTF2E2 (IntAct/DIP) [PMID 27193682, 33707221]; GTF2F1 (IntAct/DIP) [PMID 27193682, 33707221]; GTF2F2 (IntAct/DIP) [PMID 27193682, 33707221]; GTF2H1 (IntAct) [PMID 33707221]; GTF2H2 (IntAct/DIP) [PMID 27193682, 33707221]; GTF2H3 (IntAct/DIP) [PMID 27193682, 33707221]; GTF2H4 (IntAct/DIP) [PMID 27193682, 33707221]; GTF2H5 (IntAct/DIP) [PMID 27193682, 33707221]; HSF1 (HPRD) [PMID 11005381]; MED10 (IntAct) [PMID 33707221]; MED11 (IntAct) [PMID 33707221]; MED14 (IntAct) [PMID 33707221]; MED15 (IntAct) [PMID 33707221]; MED16 (IntAct) [PMID 33707221]; MED17 (IntAct) [PMID 33707221].
GTF2A2 interacts with MED18 (IntAct) [PMID 33707221]; MED19 (IntAct) [PMID 33707221]; MED20 (IntAct) [PMID 33707221]; MED21 (IntAct) [PMID 33707221]; MED22 (IntAct) [PMID 33707221]; MED23 (IntAct) [PMID 33707221]; MED24 (IntAct) [PMID 33707221]; MED25 (IntAct) [PMID 33707221]; MED27 (IntAct) [PMID 33707221]; MED28 (IntAct) [PMID 33707221]; MED29 (IntAct) [PMID 33707221]; MED30 (IntAct) [PMID 33707221]; MED31 (IntAct) [PMID 33707221]; MED4 (IntAct) [PMID 33707221]; MED6 (IntAct) [PMID 33707221]; MED7 (IntAct) [PMID 33707221]; MED8 (IntAct) [PMID 33707221]; MED9 (IntAct) [PMID 33707221]; MNAT1 (IntAct) [PMID 33707221]; PCBP4 (BioGRID) [PMID 33961781]; POLR2A (IntAct/DIP/BioGRID) [PMID 10454562, 27193682, 33707221]; POLR2B (IntAct/DIP) [PMID 27193682, 33707221]; POLR2C (IntAct/DIP) [PMID 27193682, 33707221]; POLR2D (IntAct/DIP) [PMID 27193682, 33707221]; POLR2E (IntAct/DIP) [PMID 27193682, 33707221].
GTF2A2 interacts with POLR2F (IntAct/DIP) [PMID 27193682, 33707221]; POLR2G (IntAct/DIP) [PMID 27193682, 33707221]; POLR2H (IntAct/DIP) [PMID 27193682, 33707221]; POLR2I (IntAct/DIP) [PMID 27193682, 33707221]; POLR2J (IntAct/DIP) [PMID 27193682, 33707221]; POLR2K (IntAct/DIP) [PMID 27193682, 33707221]; POLR2L (IntAct/DIP) [PMID 27193682, 33707221]; PTPN11 (IntAct/BioGRID) [PMID 27229929]; RP2 (BioGRID) [PMID 33961781]; S100P (BioGRID) [PMID 33961781]; TAF1 (BIND/HPRD) [PMID 7958900, 12808131]; TAF4 (BioGRID) [PMID 11564872]; TBP (BIND/IntAct/DIP/BioGRID/HPRD) [PMID 7724559, 7958900, 8626665, 9603936, 12972251, 27193682 and 3 more]; TBPL1 (IntAct/BioGRID/HPRD) [PMID 10570139, 17353931, 17643375, 33961781]; TCEA1 (IntAct/DIP) [PMID 27193682]; TERF1 (BioGRID) [PMID 20811636]; TERF2 (BioGRID) [PMID 20811636]; TP53 (HPRD) [PMID 11340159]; TRIM7 (IntAct/BioGRID) [PMID 32296183]; ZG16B (BioGRID) [PMID 33961781].
GTF2A2 is in a complex with GTF2A1 (IntAct/CORUM) [PMID 2247058, 7958899, 8224848, 8626665, 8692860, 8870495 and 6 more]; GTF2B (CORUM) [PMID 2247058]; TAF1 (CORUM) [PMID 2247058]; TAF10 (CORUM) [PMID 2247058]; TAF11 (CORUM) [PMID 2247058]; TAF12 (CORUM) [PMID 2247058]; TAF13 (CORUM) [PMID 2247058]; TAF2 (CORUM) [PMID 2247058]; TAF3 (CORUM) [PMID 2247058]; TAF4 (CORUM) [PMID 2247058]; TAF5 (CORUM) [PMID 2247058]; TAF6 (CORUM) [PMID 2247058]; TAF7 (CORUM) [PMID 2247058]; TAF9 (CORUM) [PMID 2247058]; TBP (CORUM) [PMID 2247058]; TERF2 (CORUM) [PMID 10570139].